# Cervical Dysplasia

Organism: Homo sapiens
Source: Harmonizome dataset DisGeNET Gene-Disease Associations
Set type: disease
Association: gene-disease associations curated from genetic association studies
Measurement: genetic association by data aggregation from genome-wide association and other genetic association studies

Genes (52):
- ACP3 (acid phosphatase 3)
- AR (androgen receptor)
- ASAP1 (ArfGAP with SH3 domain, ankyrin repeat and PH domain 1)
- ASAP2 (ArfGAP with SH3 domain, ankyrin repeat and PH domain 2)
- BCL2 (BCL2 apoptosis regulator)
- BMI1 (BMI1 proto-oncogene, polycomb ring finger)
- CA9 (carbonic anhydrase 9)
- CCNA1 (cyclin A1)
- CDC6 (cell division cycle 6)
- CDKN2A (cyclin dependent kinase inhibitor 2A)
- EPB41L3 (erythrocyte membrane protein band 4.1 like 3)
- ERBB2 (erb-b2 receptor tyrosine kinase 2)
- ESR1 (estrogen receptor 1)
- GSTM1 (glutathione S-transferase mu 1)
- GSTM2 (glutathione S-transferase mu 2)
- GSTT1 (glutathione S-transferase theta 1)
- HLA-DQB1 (major histocompatibility complex, class II, DQ beta 1)
- HLA-DRB1 (major histocompatibility complex, class II, DR beta 1)
- HPGDS (hematopoietic prostaglandin D synthase)
- IL10 (interleukin 10)
- IMP3 (IMP U3 small nucleolar ribonucleoprotein 3)
- KCNH1 (potassium voltage-gated channel subfamily H member 1)
- KCNMA1 (potassium calcium-activated channel subfamily M alpha 1)
- KRT19 (keratin 19)
- LPIN1 (lipin 1)
- MCM5 (minichromosome maintenance complex component 5)
- METTL9 (methyltransferase 9, His-X-His N1(pi)-histidine)
- MRPS30 (mitochondrial ribosomal protein S30)
- MTHFR (methylenetetrahydrofolate reductase)
- MTPAP (mitochondrial poly(A) polymerase)
- MTREX (Mtr4 exosome RNA helicase)
- PAPOLA (poly(A) polymerase alpha)
- PDAP1 (PDGFA associated protein 1)
- PLAA (phospholipase A2 activating protein)
- POU4F3 (POU class 4 homeobox 3)
- PRDX3 (peroxiredoxin 3)
- PTEN (phosphatase and tensin homolog)
- PTGER3 (prostaglandin E receptor 3)
- RB1 (RB transcriptional corepressor 1)
- RBM45 (RNA binding motif protein 45)
- REG3A (regenerating family member 3 alpha)
- RP9 (RP9 pre-mRNA splicing factor)
- RPS19 (ribosomal protein S19)
- SEC62 (SEC62 preprotein translocation factor)
- STAT3 (signal transducer and activator of transcription 3)
- TGFB1 (transforming growth factor beta 1)
- TP53 (tumor protein p53)
- TP63 (tumor protein p63)
- TUSC2 (tumor suppressor 2, mitochondrial calcium regulator)
- VEGFA (vascular endothelial growth factor A)
- VIM (vimentin)
- VIP (vasoactive intestinal peptide)

Link: https://www.disgenet.org/browser/0/1/0/C0007868
